Organism: Homo sapiens
Source: miEAA, miRPathDB GO Biological process mature

microRNAs (1):
hsa-miR-155-5p

microRNA set: 9-cis-retinoic acid biosynthetic process
